Blood-plasmacytoid dendritic cell
Homo sapiens, Harmonizome dataset Tabula Sapiens Gene-Cell Associations

plasmacytoid dendritic cell from blood associated with CL_0000784 (Tabula Sapiens)

Set type: cell type
Association: gene-cell type associations by differential expression of gene across cell types
Measurement: gene expression by RNA-seq

Genes (100):
TTN, PRPS2, ACY3, NREP, CSTB, PBLD, SLC25A4, PKIA, MLLT11, PFKP, NAV1, AKR1B1, EMC10, CRYL1, PPP1R12B, ISYNA1, SLC12A5, ILDR2, SMIM24, FDX1, HOPX, SPINK2, SOX12, MDH1, NEURL2,
DENND5B, SDK2, BDH2, SEC61A2, TMEM79, DECR2, TESC, FTL, PROC, S100A9, MYL9, NAP1L3, SUCLG1, TRIM24, LACTB2, CIB2, QDPR, GAMT, FMO5, KCNMB4, XRCC4, ANXA4, USP28, CHCHD10, MPPED2,
CFL2, NDRG2, ATP2A2, CTSH, MAGED1, MAGEF1, MBIP, MSRA, OBSL1, TMEM97, HIGD1A, HOXA10, CTSD, LDHB, GRHPR, BZW2, TM7SF2, SPON2, PHPT1, MEGF8, ECHS1, SH3YL1, TNNI2, PTPRD, PRDX2,
ARID3A, GNG5, ACAA2, RHOBTB3, PRADC1, TRIM58, ROGDI, IMPA2, CTSS, LAMP5, STARD4, TMED3, CD36, GSN, HLA-DRA, SNRNP25, XPO4, COX7B, CTNNBIP1, HLA-DMA, MZB1, MAGED2, FAM216A, BEX4, FASTKD1
